Organism: Mus musculus
Source: Rat Genome Database disease ontology annotations
Evidence codes: IDA direct assay; ISO sequence orthology

Genes annotated directly (12):
- Itga4 (integrin alpha 4): ISO PMID:12626659
- Flt3 (FMS-like tyrosine kinase 3): ISO from CTD PMID:27099147
- Apc (APC, WNT signaling pathway regulator): ISO from CTD PMID:27725143
- Npy5r (neuropeptide Y receptor Y5): ISO PMID:12417430
- Kras (Kras proto-oncogene, GTPase): ISO from CTD PMID:27725143
- Il1rn (interleukin 1 receptor antagonist): ISO PMID:10085034
- Csf3r (colony stimulating factor 3 receptor): ISO from CTD PMID:19620628
- Nras (Nras proto-oncogene, GTPase): ISO from ClinVar PMID:19681119; ISO from CTD PMID:27725143
- Csf3 (colony stimulating factor 3 (granulocyte)): ISO PMID:18756972
- Tnfrsf1a (tumor necrosis factor receptor superfamily, member 1a): ISO from ClinVar PMID:11443543
- Il1b (interleukin 1 beta): IDA PMID:19633061; ISO PMID:1581467; ISO from CTD PMID:1884014
- Kng2 (kininogen 2): ISO PMID:5116037

Further genes annotated to more specific terms (17):
Amz2 Card11 Dazap1 Fcnb Gata1 Klhl6 Notch2 Oas1g Ptafr Rapgef1 Sec14l1 Slc35a2 Slc35a5 Sp4 Tet2 Tmed9 Vmp1

Disease: Leukocytosis
A transient increase in the number of leukocytes in a body fluid.
Identifier: DOID:9001039
Synonyms: Pleocytosis
Parent terms: is a Pathologic Processes; is a leukocyte disease
Child terms with annotated genes: immunodeficiency 100 (1); Leukemoid Reaction (1); Lymphocytosis (12); Monocytosis (2); Neutrophilia (2)
